light-harvesting complex, peripheral complex
Homo sapiens, Enrichr library Jensen COMPARTMENTS

Set type: proteins located in a subcellular compartment
Resource: http://compartments.jensenlab.org/

Genes (95):
VPS33B, CYP26A1, CARS1, SCN4A, NME1-NME2, DAND5, ACACA, CLPS, COL7A1, DDC, RNH1, CAB39, NR1H3, CPA2, HDC, HPSE, RHOQ, SARS2, DGAT1, PRLR, BFSP2, SHH, ACSS2, PLOD1, VIPAS39,
RXRA, CA7, HTN3, ALLC, CYP24A1, LHPP, BMPR2, NCLN, SGTA, ACSL1, THRB, LIPE, CA5A, NBL1, FYRD1, MGAM, PGAP3, ISL1, INSR, COLGALT1, GZMM, FHL2, C4A, SARS1, ARPP21,
PLOD2, CACNB3, RLIM, SOST, LPIN1, SEC62, TNXB, FKBP10, SPX, PPARD, GGT2P, LBX1, SLN, ATOH1, CA6, NPTXR, CPA1, FMOD, TYRP1, DCD, GGPS1, MYBPH, CHD7, GGT1, INSIG1,
SEM1, CER1, ACKR5, PRDM10, MBL2, ITM2B, CPQ, MIR663A, LARS1, SIX3, LMX1A, LUM, FASN, CPOX, CA2, GPR152, CAVIN2, SRI, PLOD3, PTP4A2
